# resistance to ethanol (part 1 of 2)

Organism: Schizosaccharomyces pombe
Source: PomBase single-locus phenotype annotations

An increased chemical resistance phenotype observed in the vegetative growth phase of the life cycle in which cells grow in the presence of a higher concentration of ethanol than normal.

Genes whose perturbation gives this phenotype (813):
- aar2: aar2delta (deletion, cell growth assay) PMID:37787768
- abc1 (ABC transmembrane transporter Abc1/Ybt1): abc1delta (deletion, cell growth assay) PMID:37787768
- abc3: abc3delta (deletion, cell growth assay) PMID:37787768
- acb1: acb1delta (deletion, cell growth assay) PMID:37787768
- acl2: acl2delta (deletion, cell growth assay) PMID:37787768
- adg1: adg1delta (deletion, cell growth assay) PMID:37787768
- adg2: adg2delta (deletion, cell growth assay) PMID:37787768
- adg3: adg3delta (deletion, cell growth assay) PMID:37787768
- adh1: adh1delta (deletion, cell viability assay) PMID:34984977
- agl1 (maltose alpha-glucosidase Agl1): agl1delta (deletion, cell growth assay) PMID:37787768
- agp3: agp3delta (deletion, cell growth assay) PMID:37787768
- ain1: ain1delta (deletion, cell growth assay) PMID:37787768
- akr1: akr1delta (deletion, cell growth assay) PMID:37787768
- akr7: akr7delta (deletion, cell growth assay) PMID:37787768
- aly2: aly2delta (deletion, cell growth assay) PMID:37787768
- amf1: amf1delta (deletion, cell growth assay) PMID:37787768
- ani2: ani2delta (deletion, cell growth assay) PMID:37787768
- ank1: ank1delta (deletion, cell growth assay) PMID:34984977; ank1delta (deletion, cell growth assay) PMID:37787768
- any1: any1delta (deletion, cell growth assay) PMID:37787768
- apc14: apc14delta (deletion, cell growth assay) PMID:37787768
- apl1: apl1delta (deletion, cell viability assay) PMID:34984977
- apl3: apl3delta (deletion, cell viability assay) PMID:34984977
- apl5: apl5delta (deletion, cell growth assay) PMID:37787768
- apl6: apl6delta (deletion, cell growth assay) PMID:37787768
- apm3: apm3delta (deletion, cell growth assay) PMID:37787768
- aps2: aps2delta (deletion, cell viability assay) PMID:34984977
- are1: are1delta (deletion, cell growth assay) PMID:37787768
- arv1: arv1delta (deletion, cell growth assay) PMID:37787768
- asr1: asr1delta (deletion, cell growth assay) PMID:37787768
- ast1: ast1delta (deletion, cell growth assay) PMID:37787768
- atd1: atd1delta (deletion, cell growth assay) PMID:37787768
- ate1: ate1delta (deletion, cell growth assay) PMID:37787768
- atg14: atg14delta (deletion, cell growth assay) PMID:37787768
- atg17: atg17delta (deletion, cell growth assay) PMID:37787768
- atg1802: atg1802delta (deletion, cell growth assay) PMID:37787768
- atg2402: atg2402delta (deletion, cell growth assay) PMID:37787768
- atg3: atg3delta (deletion, cell growth assay) PMID:37787768
- atg4: atg4delta (deletion, cell growth assay) PMID:37787768
- atg43: atg43delta (deletion, cell growth assay) PMID:37787768
- atg7: atg7delta (deletion, cell growth assay) PMID:37787768
- atp2 (F1F0 ATP synthase subunit beta): atp2delta (deletion, cell growth assay) PMID:37787768
- atp23: atp23delta (deletion, cell growth assay) PMID:37787768
- atx1: atx1delta (deletion, cell growth assay) PMID:37787768
- aut12: mon1delta (deletion, cell growth assay) PMID:37787768
- avl9: avl9delta (deletion, cell growth assay) PMID:37787768
- azr1: azr1delta (deletion, cell growth assay) PMID:37787768
- bag101: bag101delta (deletion, cell growth assay) PMID:37787768
- bcp1: bcp1delta (deletion, cell growth assay) PMID:37787768
- bfr1: bfr1delta (deletion, cell growth assay) PMID:37787768
- bgs4 (cell wall and secondary septum 1,6 branched 1,3-beta-glucan synthase catalytic subunit Bgs4): bgs4delta (deletion, cell growth assay) PMID:37787768
- bor1: bor1delta (deletion, cell growth assay) PMID:37787768
- bot1: bot1delta (deletion, cell viability assay) PMID:34984977
- brl1: brl1delta (deletion, cell growth assay) PMID:37787768
- bro1: bro1delta (deletion, cell growth assay) PMID:37787768
- bst1 (GPI inositol deacylase): bst1delta (deletion, cell growth assay) PMID:37787768
- btb2: btb2delta (deletion, cell growth assay) PMID:37787768
- bud6: bud6delta (deletion, cell growth assay) PMID:37787768
- bun107: bun107delta (deletion, cell growth assay) PMID:37787768
- but1: but1delta (deletion, cell growth assay) PMID:37787768
- bye1: bye1delta (deletion, cell growth assay) PMID:37787768
- bzz1: bzz1delta (deletion, cell growth assay) PMID:37787768
- cam2: cam2delta (deletion, cell growth assay) PMID:37787768
- cao2: cao2delta (deletion, cell growth assay) PMID:37787768
- cap1: cap1delta (deletion, cell growth assay) PMID:37787768
- car1: car1delta (deletion, cell growth assay) PMID:37787768
- car2: car2delta (deletion, cell growth assay) PMID:37787768
- cbf12: cbf12delta (deletion, cell growth assay) PMID:37787768
- cbp1: cbp1delta (deletion, cell growth assay) PMID:37787768
- cbp6: cbp6delta (deletion, cell growth assay) PMID:37787768
- ccq1: ccq1delta (deletion, cell growth assay) PMID:37787768
- ccs1: ccs1delta (deletion, cell growth assay) PMID:37787768
- cda1: cda1delta (deletion, cell growth assay) PMID:37787768
- cdb4: cdb4delta (deletion, cell growth assay) PMID:37787768
- cdd1: cdd1delta (deletion, cell growth assay) PMID:37787768
- cha4: cha4delta (deletion, cell growth assay) PMID:37787768
- chp1: chp1delta (deletion, cell growth assay) PMID:37787768
- chz1: chz1delta (deletion, cell growth assay) PMID:37787768
- cid12: cid12delta (deletion, cell growth assay) PMID:37787768
- cir2: cir2delta (deletion, cell growth assay) PMID:37787768
- cis4 (Golgi zinc importer, CDF family, Cis4): cis4delta (deletion, cell growth assay) PMID:37787768
- cld1: SPAC6G10.03cdelta (deletion, cell growth assay) PMID:37787768
- clg1: clg1delta (deletion, cell viability assay) PMID:34984977
- clr2: clr2delta (deletion, cell growth assay) PMID:37787768
- cmc1: cmc2delta (deletion, cell growth assay) PMID:37787768
- cmc4: cmc4delta (deletion, cell growth assay) PMID:37787768
- cmt1: cmt1delta (deletion, cell growth assay) PMID:37787768
- cnt5: cnt5delta (deletion, cell growth assay) PMID:37787768
- cnt6: cnt6delta (deletion, cell growth assay) PMID:37787768
- coa1: coa1delta (deletion, cell growth assay) PMID:37787768
- coa4: coa4delta (deletion, cell growth assay) PMID:37787768
- coa5: coa5delta (deletion, cell growth assay) PMID:37787768
- cox6: cox6delta (deletion, cell growth assay) PMID:37787768
- cox8: cox8delta (deletion, cell growth assay) PMID:37787768
- cox9: cox9delta (deletion, cell growth assay) PMID:37787768
- cpn1: cpn1delta (deletion, cell growth assay) PMID:37787768
- cpp1: cpp1delta (deletion, cell growth assay) PMID:37787768
- cqd1: cqd1delta (deletion, cell growth assay) PMID:37787768
- crb2 (DNA repair protein): crb2delta (deletion, cell growth assay) PMID:37787768
- crn1: crn1delta (deletion, cell growth assay) PMID:37787768
- crp79: crp79delta (deletion, cell growth assay) PMID:37787768
- csc3: csc3delta (deletion, cell growth assay) PMID:37787768
- cta3: cta3delta (deletion, cell growth assay) PMID:37787768
- ctf1: ctf1delta (deletion, cell growth assay) PMID:37787768
- ctr1: ctr1delta (deletion, cell growth assay) PMID:37787768
- cts2: cts2delta (deletion, cell growth assay) PMID:37787768
- ctu1: ctu1delta (deletion, cell growth assay) PMID:37787768
- cue2: cue2delta (deletion, cell growth assay) PMID:37787768
- cwf11: cwf11delta (deletion, cell growth assay) PMID:37787768
- cyc3: cyc3delta (deletion, cell growth assay) PMID:37787768
- cyp4: cyp4delta (deletion, cell growth assay) PMID:37787768
- cys12: cys12delta (deletion, cell growth assay) PMID:37787768
- cyt1: cyt1delta (deletion, cell growth assay) PMID:37787768
- dad2: dad2delta (deletion, cell viability assay) PMID:34984977
- dak2: dak2delta (deletion, cell growth assay) PMID:37787768
- dal2: dal2delta (deletion, cell growth assay) PMID:37787768
- dal81: dal81delta (deletion, cell growth assay) PMID:37787768
- dam1: dam1delta (deletion, cell growth assay) PMID:37787768
- dbl2: dbl2delta (deletion, cell viability assay) PMID:34984977; dbl2delta (deletion, cell growth assay) PMID:37787768
- dbl5: dbl5delta (deletion, cell growth assay) PMID:37787768
- dbp3: dbp3delta (deletion, cell growth assay) PMID:37787768
- dbr1: dbr1delta (deletion, cell growth assay) PMID:37787768
- dcw1: dcw1delta (deletion, cell growth assay) PMID:37787768
- dli1 (meiotic dynein intermediate light chain Dli1/Dil1): dli1delta (deletion, cell growth assay) PMID:37787768
- dlp1: dlp1delta (deletion, cell growth assay) PMID:37787768
- dpe1: dpe1delta (deletion, cell growth assay) PMID:37787768
- dpp1: dpp1delta (deletion, cell growth assay) PMID:37787768
- dpp2 (dipeptidyl peptidase): dpp2delta (deletion, cell growth assay) PMID:37787768
- dri1: dri1delta (deletion, cell viability assay) PMID:34984977
- dsc4: dsc4delta (deletion, cell growth assay) PMID:37787768
- dsd1 (dihydroceramide delta-4 desaturase): dsd1delta (deletion, cell growth assay) PMID:37787768
- dug1: dug1delta (deletion, cell growth assay) PMID:37787768
- dus2: dus2delta (deletion, cell growth assay) PMID:37787768
- dus3: dus3delta (deletion, cell growth assay) PMID:37787768
- dus4: dus4delta (deletion, cell growth assay) PMID:37787768
- ebs1: esl1delta (deletion, cell growth assay) PMID:37787768
- edc3: edc3delta (deletion, cell growth assay) PMID:37787768
- efm2: efm2delta (deletion, cell growth assay) PMID:37787768
- efm6: efm6delta (deletion, cell growth assay) PMID:37787768
- eft202: eft202delta (deletion, cell growth assay) PMID:37787768
- eki1: eki1delta (deletion, cell growth assay) PMID:37787768
- elp1: elp1delta (deletion, cell viability assay) PMID:34984977
- elp3: elp3delta (deletion, cell viability assay) PMID:34984977
- elp6: elp6delta (deletion, cell viability assay) PMID:34984977
- ely5: ely5delta (deletion, cell growth assay) PMID:37787768
- emc3: emc3delta (deletion, cell growth assay) PMID:37787768
- emp24: emp24delta (deletion, cell growth assay) PMID:37787768
- eng1: eng1delta (deletion, cell growth assay) PMID:37787768
- eng2: eng2delta (deletion, cell growth assay) PMID:37787768
- epe1: epe1delta (deletion, cell growth assay) PMID:37787768
- erg31: erg31delta (deletion, cell growth assay) PMID:37787768
- eri1: eri1delta (deletion, cell growth assay) PMID:37787768
- erm1: erm1delta (deletion, cell viability assay) PMID:34984977
- erm2: erm2delta (deletion, cell growth assay) PMID:37787768
- erp5: erp5delta (deletion, cell growth assay) PMID:37787768
- esc1: esc1delta (deletion, cell growth assay) PMID:37787768
- etf2: etf2delta (deletion, cell growth assay) PMID:37787768
- exg3: exg3delta (deletion, cell growth assay) PMID:37787768
- fah2: fah2delta (deletion, cell growth assay) PMID:37787768
- fap2: fap2delta (deletion, cell growth assay) PMID:37787768
- fep1: fep1delta (deletion, cell growth assay) PMID:37787768
- fft2: fft2delta (deletion, cell growth assay) PMID:37787768
- fis1: fis1delta (deletion, cell growth assay) PMID:37787768
- fmd3: fmd3delta (deletion, cell growth assay) PMID:37787768
- fmo1 (flavin dependent monooxygenase): fmo1delta (deletion, cell growth assay) PMID:37787768
- fpb26: fbp26delta (deletion, cell growth assay) PMID:37787768
- frp2: frp2delta (deletion, cell growth assay) PMID:37787768
- fsh2: fsh2delta (deletion, cell growth assay) PMID:37787768
- fur4: fur4delta (deletion, cell growth assay) PMID:37787768
- gas2: gas2delta (deletion, cell growth assay) PMID:37787768
- gcn1: gcn1delta (deletion, cell growth assay) PMID:37787768
- gcn20: gcn20delta (deletion, cell growth assay) PMID:37787768
- gde1: gde1delta (deletion, cell growth assay) PMID:37787768
- gdh2: gdh2delta (deletion, cell growth assay) PMID:37787768
- gdt1: gdt1delta (deletion, cell growth assay) PMID:37787768
- gep3: gep3delta (deletion, cell growth assay) PMID:37787768
- ggt2: ggt2delta (deletion, cell growth assay) PMID:37787768
- ght3: ght3delta (deletion, cell growth assay) PMID:37787768
- ght4: ght4delta (deletion, cell growth assay) PMID:37787768
- ght5: ght5delta (deletion, cell growth assay) PMID:37787768
- ght6: ght6delta (deletion, cell growth assay) PMID:37787768
- gir2: gir2delta (deletion, cell growth assay) PMID:37787768
- git3: git3delta (deletion, cell viability assay) PMID:34984977; git3delta (deletion, cell growth assay) PMID:37787768
- glc8: glc8delta (deletion, cell growth assay) PMID:37787768
- gma12: gma12delta (deletion, cell growth assay) PMID:37787768
- gmf1: gmf1delta (deletion, cell growth assay) PMID:37787768
- gmh3: gmh3delta (deletion, cell growth assay) PMID:37787768
- gms2: gms2delta (deletion, cell growth assay) PMID:37787768
- got1: got1delta (deletion, cell growth assay) PMID:37787768
- gpa2: gpa2delta (deletion, cell growth assay) PMID:37787768
- gpc1: gpc1delta (deletion, cell growth assay) PMID:37787768
- gpd1: gpd1delta (deletion, cell viability assay) PMID:34984977; gpd1delta (deletion, cell growth assay) PMID:37787768
- gpd2 (glycerol-3-phosphate dehydrogenase Gpd2): gpd2delta (deletion, cell viability assay) PMID:34984977
- gpd3: gpd3delta (deletion, cell growth assay) PMID:37787768
- gpx1: gpx1delta (deletion, cell viability assay) PMID:34984977
- grx1: grx1delta (deletion, cell growth assay) PMID:37787768
- gsf2 (protein Gsf2): gsf2delta (deletion, cell growth assay) PMID:37787768
- gst4 (glutathione S-transferase): gst4delta (deletion, cell growth assay) PMID:37787768
- gti1: gti1delta (deletion, cell growth assay) PMID:37787768
- gtp1: gtp1delta (deletion, cell growth assay) PMID:37787768
- gtr1: gtr1delta (deletion, cell growth assay) PMID:29199950; gtr1-Q61L (amino_acid_mutation, Not assayed or wild type, cell growth assay) PMID:29199950
- gtr2: gtr2delta (deletion, cell growth assay) PMID:29199950
- gud1 (guanine deaminase): gud1delta (deletion, cell growth assay) PMID:37787768
- guf1: guf1delta (deletion, cell growth assay) PMID:37787768
- gyp3 (GTPase-activating protein Gyp3): gyp3delta (deletion, cell growth assay) PMID:37787768
- ham1: ham1delta (deletion, cell growth assay) PMID:37787768
- hem2: hem2delta (deletion, cell growth assay) PMID:37787768
- hem3: hem3delta (deletion, cell growth assay) PMID:37787768
- hen1: hen1delta (deletion, cell growth assay) PMID:37787768
- hfl1: hfl1delta (deletion, cell growth assay) PMID:37787768
- hhf1: hhf1delta (deletion, cell growth assay) PMID:37787768
- his1: his1delta (deletion, cell growth assay) PMID:37787768
- his4: his4delta (deletion, cell growth assay) PMID:37787768
- hnt1: hnt1delta (deletion, cell growth assay) PMID:37787768
- hot15: hot15delta (deletion, cell growth assay) PMID:37787768
- hpm1: hpm1delta (deletion, cell growth assay) PMID:37787768
- hpt1: hpt1delta (deletion, cell growth assay) PMID:37787768
- hrk1: hrk1delta (deletion, cell growth assay) PMID:37787768
- hrr1: hrr1delta (deletion, cell growth assay) PMID:37787768
- hry1: hry1delta (deletion, cell growth assay) PMID:37787768
- hsp20: hsp20delta (deletion, cell growth assay) PMID:37787768
- hsp3104: hsp3104delta (deletion, cell growth assay) PMID:37787768
- hsr1: hsr1delta (deletion, cell growth assay) PMID:37787768
- hxk1 (hexokinase 1): hxk1delta (deletion, cell growth assay) PMID:37787768
- ibp1 (Cdc25 family phosphatase Ibp1): ibp1delta (deletion, cell growth assay) PMID:37787768
- ice2: ice2delta (deletion, cell growth assay) PMID:37787768
- icp55: icp55delta (deletion, cell growth assay) PMID:37787768
- igo1: igo1delta (deletion, cell growth assay) PMID:37787768
- img2: img2delta (deletion, cell growth assay) PMID:37787768
- iml1 (GATOR1-SEACIT GTPase activating complex subunit Iml1): iml1delta (deletion, cell growth assay) PMID:29199950
- imt2: imt2delta (deletion, cell growth assay) PMID:37787768
- inp53 (inositol polyphosphate phosphatase): inp53delta (deletion, cell growth assay) PMID:37787768
- int6: int6delta (deletion, cell viability assay) PMID:34984977
- iph1: iph1delta (deletion, cell growth assay) PMID:37787768
- irc20: irc20delta (deletion, cell growth assay) PMID:37787768
- isn1: isn1delta (deletion, cell growth assay) PMID:37787768
- isp3: isp3delta (deletion, cell growth assay) PMID:37787768
- isp4: isp4delta (deletion, cell growth assay) PMID:37787768
- isp7: isp7delta (deletion, cell growth assay) PMID:37787768
- iss9: iss9delta (deletion, cell growth assay) PMID:37787768
- itr1: itr1delta (deletion, cell growth assay) PMID:37787768
- iwr1: iwr1delta (deletion, cell growth assay) PMID:37787768
- izh3: izh3delta (deletion, cell growth assay) PMID:37787768
- jmj2: jmj2delta (deletion, cell growth assay) PMID:37787768
- jmj4: jmj4delta (deletion, cell growth assay) PMID:37787768
- kap111: kap111delta (deletion, cell growth assay) PMID:37787768
- ker1: ker1delta (deletion, cell growth assay) PMID:37787768
- kgd1: kgd1delta (deletion, cell viability assay) PMID:34984977
- kin1: kin1delta (deletion, cell growth assay) PMID:37787768
- klp8 (kinesin-like protein Klp8): klp8delta (deletion, cell growth assay) PMID:37787768
- lag1: lag1delta (deletion, cell growth assay) PMID:37787768
- lam1: lam1delta (deletion, cell growth assay) PMID:29199950
- lam2: lam2delta (deletion, cell growth assay) PMID:29199950
- lam3: lam3delta (deletion, cell growth assay) PMID:29199950
- lam4: lam4delta (deletion, cell growth assay) PMID:29199950
- lap2: lap2delta (deletion, cell growth assay) PMID:37787768
- lon1: lon1delta (deletion, cell growth assay) PMID:37787768
- ltc2: ltc2delta (deletion, cell growth assay) PMID:37787768
- ltv1: ltv1delta (deletion, cell growth assay) PMID:37787768
- lvs1: lvs1delta (deletion, cell growth assay) PMID:37787768
- mac1: mac1delta (deletion, cell growth assay) PMID:37787768
- mae1 (plasma membrane malate/succinate:proton symporter Mae1): mae1delta (deletion, cell growth assay) PMID:37787768
- mag1: mag1delta (deletion, cell growth assay) PMID:37787768
- mag2 (DNA-3-methyladenine glycosylase Mag2): mag2delta (deletion, cell growth assay) PMID:37787768
- mal1: mal1delta (deletion, cell growth assay) PMID:37787768
- mam1: mam1delta (deletion, cell growth assay) PMID:37787768
- man1: man1delta (deletion, cell growth assay) PMID:37787768
- mat3-Mi: mat3-Midelta (deletion, cell growth assay) PMID:37787768
- mbx1: mbx1delta (deletion, cell growth assay) PMID:37787768
- mcp1: mcp1delta (deletion, cell growth assay) PMID:37787768
- mcp7: mcp7delta (deletion, cell growth assay) PMID:37787768
- mde3: mde3delta (deletion, cell growth assay) PMID:37787768
- mde6: mde6delta (deletion, cell growth assay) PMID:37787768
- mde7: mde7delta (deletion, cell growth assay) PMID:37787768
- mdl1: mdl1delta (deletion, cell growth assay) PMID:37787768
- mei3: mei3delta (deletion, cell growth assay) PMID:37787768
- mep33: mep33delta (deletion, cell growth assay) PMID:37787768
- mes1 (protein Mes1): mes1delta (deletion, cell growth assay) PMID:37787768
- meu10: meu10delta (deletion, cell growth assay) PMID:37787768
- meu7: meu7delta (deletion, cell growth assay) PMID:37787768
- mex67: mex67delta (deletion, cell growth assay) PMID:37787768
- mfc1: mfc1delta (deletion, cell growth assay) PMID:37787768
- mfm1 (M-factor precursor Mfm1): mfm1delta (deletion, cell growth assay) PMID:37787768
- mfs2: mfs2delta (deletion, cell growth assay) PMID:37787768
- mim1: mim1delta (deletion, cell growth assay) PMID:37787768
- mit1 (SHREC complex ATP-dependent chromatin remodeller Mit1): mit1delta (deletion, cell growth assay) PMID:37787768
- mix17: mix17delta (deletion, cell growth assay) PMID:37787768
- mlg1: mlg1delta (deletion, cell growth assay) PMID:37787768
- mlo1: mlo1delta (deletion, cell growth assay) PMID:37787768
- mmb1 (mitochondrial microtubule binder Mmb1): mmb1delta (deletion, cell growth assay) PMID:37787768
- mnr2: mnr2delta (deletion, cell growth assay) PMID:37787768
- mns1: mns1delta (deletion, cell growth assay) PMID:37787768
- moc3: moc3delta (deletion, cell growth assay) PMID:34984977; moc3delta (deletion, cell growth assay) PMID:37787768
- moe1: moe1delta (deletion, cell viability assay) PMID:34984977
- mok14: mok14delta (deletion, cell growth assay) PMID:37787768
- mpd1: mpd1delta (deletion, cell growth assay) PMID:37787768
- mpf1: mpf1delta (deletion, cell growth assay) PMID:37787768
- mrpl1: mrpl1delta (deletion, cell viability assay) PMID:34984977
- mrpl39: mrpl39delta (deletion, cell growth assay) PMID:37787768
- mrs3: mrs3delta (deletion, cell growth assay) PMID:37787768
- mrt4: mrt4delta (deletion, cell growth assay) PMID:37787768
- mrx11: mrx11delta (deletion, cell growth assay) PMID:37787768
- mrx21 (coenzyme A/ diphosphate transporter): mrx21delta (deletion, cell growth assay) PMID:37787768
- msn5: msn5delta (deletion, cell growth assay) PMID:37787768
- mta1: mta1delta (deletion, cell growth assay) PMID:37787768
- mug105: mug105delta (deletion, cell growth assay) PMID:37787768
- mug106: mug106delta (deletion, cell growth assay) PMID:37787768
- mug124: mug124delta (deletion, cell growth assay) PMID:37787768
- mug128: mug128delta (deletion, cell growth assay) PMID:37787768
- mug14: mug14delta (deletion, cell growth assay) PMID:37787768
- mug146 (protein mug46): mug146delta (deletion, cell growth assay) PMID:37787768
- mug150: mug150delta (deletion, cell growth assay) PMID:37787768
- mug151: mug151delta (deletion, cell growth assay) PMID:37787768
- mug161: mug161delta (deletion, cell growth assay) PMID:37787768
- mug168: mug168delta (deletion, cell growth assay) PMID:37787768
- mug170 (arrestin family membrane adaptor Mug170): mug170delta (deletion, cell growth assay) PMID:37787768
- mug184: mug184delta (deletion, cell growth assay) PMID:37787768
- mug27: mug27delta (deletion, cell growth assay) PMID:37787768
- mug28: mug28delta (deletion, cell growth assay) PMID:37787768
- mug35: mug35delta (deletion, cell growth assay) PMID:37787768
- mug45 (protein mug45): mug45delta (deletion, cell growth assay) PMID:37787768
- mug5: mug5delta (deletion, cell growth assay) PMID:37787768
- mug62: mug62delta (deletion, cell growth assay) PMID:37787768
- mug8: mug8delta (deletion, cell growth assay) PMID:37787768
- mug98: mug98delta (deletion, cell growth assay) PMID:37787768
- mus81: mus81delta (deletion, cell growth assay) PMID:37787768
- mxr1: mxr1delta (deletion, cell growth assay) PMID:37787768
- mxr2: mxr2delta (deletion, cell growth assay) PMID:37787768
- myh1: myh1delta (deletion, cell growth assay) PMID:37787768
- myo1: myo1delta (deletion, cell growth assay) PMID:37787768
- mzm1 (chaperone protein Mzm1): mzm1delta (deletion, cell growth assay) PMID:37787768
- nap1: nap1delta (deletion, cell growth assay) PMID:37787768
- nap2: nap2delta (deletion, cell growth assay) PMID:37787768
- nca2: nca2delta (deletion, cell growth assay) PMID:37787768
- ncRNA.1343: ncRNA-1343delta (deletion, cell viability assay) PMID:34984977
- ncs1: ncs1delta (deletion, cell growth assay) PMID:37787768
- nde1 (NADH dehydrogenase): nde1delta (deletion, cell growth assay) PMID:37787768
- ndk1: ndk1delta (deletion, cell growth assay) PMID:37787768
- nep1: nep1delta (deletion, cell growth assay) PMID:37787768
- nep2: nep2delta (deletion, cell growth assay) PMID:37787768
- nhm1: nhm1delta (deletion, cell growth assay) PMID:37787768
- nod1: nod1delta (deletion, cell growth assay) PMID:37787768
- nop12: nop12delta (deletion, cell growth assay) PMID:37787768
- not3: not3delta (deletion, cell growth assay) PMID:37787768
- npg1 (GTPase regulator): npg1delta (deletion, cell growth assay) PMID:37787768
- npp1: npp1delta (deletion, cell growth assay) PMID:37787768
- npr2: npr2delta (deletion, cell growth assay) PMID:29199950
- npr3: npr3delta (deletion, cell growth assay) PMID:29199950
- nrd1: nrd1delta (deletion, cell growth assay) PMID:37787768
- nrl1: nrl1delta (deletion, cell growth assay) PMID:37787768
- nro1: nro1delta (deletion, cell growth assay) PMID:37787768
- nse6: nse6delta (deletion, cell growth assay) PMID:37787768
- num1: num1delta (deletion, cell growth assay) PMID:37787768
- nup37: nup37delta (deletion, cell growth assay) PMID:37787768
- nup82: nup82delta (deletion, cell growth assay) PMID:37787768
- oaa1: oaa1delta (deletion, cell growth assay) PMID:37787768
- ofd2: ofd2delta (deletion, cell growth assay) PMID:37787768
- omh4: omh4delta (deletion, cell growth assay) PMID:37787768
- oms1: oms1delta (deletion, cell growth assay) PMID:37787768
- opt3: opt3delta (deletion, cell growth assay) PMID:37787768
- osh3: osh3delta (deletion, cell growth assay) PMID:37787768
- osm1: osm1delta (deletion, cell growth assay) PMID:37787768
- osr2: osr2delta (deletion, cell growth assay) PMID:37787768
- otg3: otg3delta (deletion, cell growth assay) PMID:37787768
- par1: par1delta (deletion, cell viability assay) PMID:34984977
- pat10: pat10delta (deletion, cell growth assay) PMID:37787768
- pbi2: pbi2delta (deletion, cell growth assay) PMID:37787768
- pby1: pby1delta (deletion, cell growth assay) PMID:37787768
- pcs2: pcs2delta (deletion, cell growth assay) PMID:37787768
- pdb1: pdb1delta (deletion, cell growth assay) PMID:37787768
- pdh1: pdh1delta (deletion, cell growth assay) PMID:37787768
- pdi2: pdi2delta (deletion, cell growth assay) PMID:37787768
- pdp1: pdp1delta (deletion, cell growth assay) PMID:37787768
- pdp2: pdp2delta (deletion, cell growth assay) PMID:37787768
- pdr16: pdr16delta (deletion, cell growth assay) PMID:37787768
- pdx1: pdx1delta (deletion, cell growth assay) PMID:37787768
- pef1: pef1delta (deletion, cell viability assay) PMID:34984977
- pek1: pek1delta (deletion, cell growth assay) PMID:37787768
- pep7: pep7delta (deletion, cell growth assay) PMID:37787768
- pet127: pet127delta (deletion, cell growth assay) PMID:37787768
- pet2: pet2delta (deletion, cell growth assay) PMID:37787768
- pet3: pet3delta (deletion, cell growth assay) PMID:37787768
- pet802: pet802delta (deletion, cell growth assay) PMID:37787768
- pfk1 (6-phosphofructokinase): pfk1delta (deletion, cell growth assay) PMID:37787768
- pfl4: pfl4delta (deletion, cell growth assay) PMID:37787768
- pfl7: pfl7delta (deletion, cell growth assay) PMID:37787768
- pfl8: pfl8delta (deletion, cell growth assay) PMID:37787768
- pfl9: pfl9delta (deletion, cell growth assay) PMID:37787768
- pgp1: pgp1delta (deletion, cell growth assay) PMID:37787768
- pgt1: pgt1delta (deletion, cell growth assay) PMID:37787768
- phb1 (prohibitin Phb1): phb1delta (deletion, cell growth assay) PMID:37787768
- pho7: pho7delta (deletion, cell growth assay) PMID:37787768
- pho8: pho8delta (deletion, cell growth assay) PMID:37787768
- pho841 (inorganic phosphate transporter Pho841): pho841delta (deletion, cell growth assay) PMID:37787768
- php2 (CCAAT-binding factor complex subunit Php2): php2delta (deletion, cell growth assay) PMID:37787768
- php5: php5delta (deletion, cell viability assay) PMID:34984977
- pht1 (histone H2A.Z-like protein Pht1): pht1delta (deletion, cell viability assay) PMID:34984977
- pil2: pil2delta (deletion, cell growth assay) PMID:37787768
- pin1: pin1delta (deletion, cell growth assay) PMID:37787768
- pka1: pka1delta (deletion, cell viability assay) PMID:34984977; pka1delta (deletion, cell growth assay) PMID:37787768
- plb3: plb3delta (deletion, cell growth assay) PMID:37787768
- plb5: plb5delta (deletion, cell growth assay) PMID:37787768
- pli1: pli1delta (deletion, cell growth assay) PMID:37787768
- pls1: pls1delta (deletion, cell growth assay) PMID:37787768
- pmp3: pmp3delta (deletion, cell growth assay) PMID:37787768
- pnu1: pnu1delta (deletion, cell growth assay) PMID:37787768
- pof14: pof14delta (deletion, cell growth assay) PMID:37787768
- pof5 (F-box protein Pof5): pof5delta (deletion, cell growth assay) PMID:37787768
- ppa1: ppa1delta (deletion, cell growth assay) PMID:37787768
- pph3: pph3delta (deletion, cell growth assay) PMID:37787768
- ppk15: ppk15delta (deletion, cell growth assay) PMID:37787768
- ppk16: ppk16delta (deletion, cell growth assay) PMID:37787768
- ppk18: ppk18delta (deletion, cell growth assay) PMID:37787768
- ppk31: ppk31delta (deletion, cell growth assay) PMID:37787768
- prm1: prm1delta (deletion, cell growth assay) PMID:37787768
- prp17: prp17delta (deletion, cell growth assay) PMID:37787768
- psd3: psd3delta (deletion, cell growth assay) PMID:37787768
- psk1 (serine/threonine protein kinase S6K family Psk1): psk1delta (deletion, cell growth assay) PMID:37787768
- psy2: psy2delta (deletion, cell growth assay) PMID:37787768
- pth1: pth1delta (deletion, cell growth assay) PMID:37787768
- pth2: pth2delta (deletion, cell growth assay) PMID:37787768
- puf5: puf5delta (deletion, cell growth assay) PMID:37787768
- puf6: puf6delta (deletion, cell growth assay) PMID:37787768
- pun1: pun1delta (deletion, cell growth assay) PMID:37787768
- pus1: pus1delta (deletion, cell growth assay) PMID:37787768
- pus4: pus4delta (deletion, cell growth assay) PMID:37787768
- pus9: pus9delta (deletion, cell growth assay) PMID:37787768
- put2: put2delta (deletion, cell growth assay) PMID:37787768
- pvg1: pvg1delta (deletion, cell growth assay) PMID:37787768
- pzh1: pzh1delta (deletion, cell growth assay) PMID:37787768
- qng1: qng1delta (deletion, cell growth assay) PMID:37787768

Identifier: FYPO:0001453
Synonyms: resistance to ethanol during vegetative growth; resistance to ethyl alcohol; resistant to ethanol
Parent terms: is a increased resistance to chemical during vegetative growth
